Organism: Mus musculus (genes given as human orthologs)
Source: Harmonizome dataset MPO Gene-Phenotype Associations
Set type: phenotype
Association: gene-phenotype associations from phenotyping studies of knockout mice
Measurement: association by various assays depending on phenotype

Genes (13):
ACE, AGT, AGTR1, APOE, BMP5, FAM20A, FOXC1, LCAT, NPHS2, REN, SLC2A10, VEGFA, WT1

Gene set: abnormal kidney arterial blood vessel morphology
any structural anomaly of the network of tubes that supply blood to the renal tissues (Mammalian Phenotype Ontology, MP_0011309)
Link: http://www.informatics.jax.org/searches/Phat.cgi?id=MP:0011309
